GO term: syntaxin-3 binding
Species: Bos taurus
Database: Gene Ontology annotations
Description: Binding to a syntaxin-3 SNAP receptor.
Identifier: GO:0030348
Parent terms: is a syntaxin binding
Aspect: molecular function
Evidence codes: IBA biological aspect of ancestor

Genes annotated directly (1):
- STXBP2 (syntaxin binding protein 2): enables, IBA
